Set: PAK2 human kinase ARCHS4 coexpression
Species: Homo sapiens
Database: Enrichr library ARCHS4 Kinases Coexp
Set type: genes whose expression correlates most with the named gene across public RNA-seq samples
Resource: http://amp.pharm.mssm.edu/archs4

Genes (299):
ABCC1, AC136352.3, ACAP2, ACIN1, ACTR2, ACTR3, ADAR, AHCTF1, AHNAK, AKT1, ANKRD52, ANP32A, AP2B1, APBB1IP, APH1A, ARHGAP30, ARHGEF2, ASXL1, ASXL2, ATF2, ATP11B, ATP13A3, ATP2A3, ATXN1L, ATXN2L,
ATXN7L3, BACH1, BAG6, BAZ2A, BCL9L, BLTP2, CALR, CANT1, CANX, CAPRIN1, CBL, CDC42SE1, CDC42SE2, CDK17, CERS2, CHD3, CHD4, CHST11, CHST15, CLTC, CNOT1, CPSF7, CPT1A, CSDE1, CSF2RB,
CSK, CTDSP2, CTSS, CUL3, CYBB, DCK, DDX17, DHX38, DIAPH1, DIP2B, DLAT, DLST, DNAJC13, DNM2, DOCK2, DOCK8, DVL3, EIF4G1, EIF4H, ERBIN, ERMP1, ESYT1, ESYT2, ETS1, EVI2B,
FAM120A, FAM168B, FBRS, FLII, FMNL1, GANAB, GATA3, GATAD2A, GMIP, GNA13, GNAI1, GNAI2, GNB1, GNB2, GPR107, GRB2, GRK2, GRK6, GSE1, GSK3B, GTF2I, HCFC1, HDGF, HIRA, HMGN1,
HNRNPUL1, HNRNPUL2, HNRNPUL2-BSCL2, HTT, HUWE1, IGF2R, IKZF1, IL17RA, INPPL1, IPMK, IPO7, IQGAP1, ISY1-RAB43, JADE2, JAK1, KDM2A, KDM3B, KDM5C, KHNYN, KLF13, KMT2D, LAPTM5, LASP1, LATS2, LCP1,
LDAH, LDB1, LMNB1, LSM14B, LYN, MAML1, MAP3K1, MAPK14, MAPKAPK2, MARF1, MARK2, MCL1, MDFIC, MED12, MED13, MED13L, MGAT4A, MPEG1, MSN, MTA2, MTPN, MYH9, MYO9B, NBEAL2, NCF2,
NCF4, NCKAP1L, NCOA3, NIBAN1, NOP9, NOTCH2, NUFIP2, NUMB, NUP153, NUP210, OGFRL1, P4HB, PABIR2, PABPC1, PABPC1L, PACS1, PARP4, PATL1, PBX2, PCM1, PCNX3, PCYT1A, PDPK1, PDS5A, PECAM1,
PICALM, PIEZO1, PIK3AP1, PIK3CD, PIKFYVE, PLXNC1, POM121, POM121C, PPP1R18, PPP1R9B, PPP2R5A, PPP4R3A, PPP6R1, PREX1, PRKCD, PRLR, PRPF8, PRRC2A, PTBP1, PTBP3, PTP4A2, PTPN11, PTPRC, PTPRJ, PURB,
PXN, RAB35, RAB5B, RAB5C, RAD23B, RALGAPB, RAP1A, RAPGEF1, RASSF2, RASSF3, RBL2, RCOR1, RNF169, RP11-1O7.1, RP11-248C1.3, RP11-488L18.4, RP11-56M3.1, RPS6KA1, RUNX2, SEC14L1, SEC16A, SEC24C, SEPTIN9, SETD1B, SF1,
SF3B2, SH3BP5L, SLC12A6, SLC30A9, SLC6A6, SMAP2, SMARCD2, SMCHD1, SMCR8, SMG7, SNRNP200, SP1, SPAST, SPOPL, SPTLC2, SRRM2, SSH2, STAMBPL1, STAT6, STK4, STRN, SUN2, SUPT6H, SUZ12, SYK,
SZRD1, TAF15, TAP2, TGFB1, TGOLN2, TLN1, TLR1, TLR4, TLR8, TMEM123, TMEM127, TPT1, TPT1P10, TRAF7, TRANK1, TRAPPC10, TRIM13, TRIM22, TRIM25, TRIP12, TRRAP, TXNIP, U2AF2, UBE2J1, UBE2Z,
UBP1, UBQLN1, UBR5, UBTF, UHMK1, UPF1, USP32, VASP, VPS13C, WASHC5, WBP11, WDR26, WDR82, WIPF1, WNK1, WWC3, XPO6, ZBTB35, ZDHHC5, ZDHHC7, ZFAND3, ZFP91, ZNF217, ZNF664
